Organism: Homo sapiens
Source: miEAA, NPInter precursor

microRNAs (1):
- hsa-mir-24-1

microRNA set: AC084219.3
